Organism: Homo sapiens
Source: Rat Genome Database disease ontology annotations
Evidence codes: EXP inferred from experiment

Genes annotated directly (1):
- PRL (prolactin): EXP from CTD PMID:20083845

Disease: Galactorrhea
Excessive or inappropriate LACTATION in females or males, and not necessarily related to PREGNANCY. Galactorrhea can occur either unilaterally or bilaterally, and be profuse or sparse. Its most common cause is HYPERPROLACTINEMIA.
Identifier: DOID:9002090
Synonyms: Galactorrheas
Parent terms: is a Lactation Disorders
